Relations of Homo sapiens LHX9 in MSigDB transcription factor motif sets, through Pathway Commons

LHX9 has its expression controlled by FOXA1; FOXC1; FOXD3; FOXJ1; FOXO1; FOXO3; FOXO4; FOXQ1; GATA1; HNF1A; HOXA9; IRF7; LEF1; MAZ; MEIS1; MYC; MYCN; SRY; YY1.